GO term: cellular response to cadmium ion
Species: Mus musculus
Database: Gene Ontology annotations
Description: Any process that results in a change in state or activity of a cell (in terms of movement, secretion, enzyme production, gene expression, etc.) as a result of a cadmium (Cd) ion stimulus.
Identifier: GO:0071276
Synonyms: cellular response to cadmium
Parent terms: is a response to cadmium ion; is a cellular response to metal ion
Child terms with annotated genes: cellular detoxification of cadmium ion (3)
Aspect: biological process
Evidence codes: IBA biological aspect of ancestor; IDA direct assay; IEA electronic annotation; ISO sequence orthology; ISS sequence or structural similarity

Genes annotated directly (12):
- Hmox1 (heme oxygenase 1): acts upstream of or within, IDA PMID:16183037
- Gsn (gelsolin): involved in, ISO
- Sumo1 (small ubiquitin-like modifier 1): involved in, ISS; ISO
- Foxa2 (forkhead box A2): acts upstream of or within, IDA PMID:15219627
- Cer1 (cerberus 1, DAN family BMP antagonist): acts upstream of or within, IDA PMID:15219627
- Hesx1 (homeobox gene expressed in ES cells): acts upstream of or within, IDA PMID:15219627
- Hsf1 (heat shock factor 1): involved in, ISS; IEA; ISO
- Daxx (Fas death domain-associated protein): involved in, ISS; ISO
- Cyp2a5 (cytochrome P450, family 2, subfamily a, polypeptide 5): acts upstream of or within, IDA PMID:16183037
- Cyp1a2 (cytochrome P450, family 1, subfamily a, polypeptide 2): acts upstream of or within, IDA PMID:16183037
- Cfh (complement component factor h): acts upstream of or within, IDA PMID:272929
- Sox2 (SRY (sex determining region Y)-box 2): acts upstream of or within, IDA PMID:15219627

Genes annotated directly: involved in, IEA (6):
- Cybb (cytochrome b-245, beta polypeptide)
- Hspa8 (heat shock protein family A (Hsp70) member 8)
- Ppp5c (protein phosphatase 5, catalytic subunit)
- Sod1 (superoxide dismutase 1, soluble)
- Star (steroidogenic acute regulatory protein)
- Ube2d2b (ubiquitin-conjugating enzyme E2D 2B)

Genes annotated directly: involved in, IBA (4):
- Mt1 (metallothionein 1)
- Mt2 (metallothionein 2)
- Mt3 (metallothionein 3)
- Mt4 (metallothionein 4)

Further genes annotated to more specific terms (3):
Slc39a8 Abcb6 Slc11a1
